Set: syt7
Organism: Homo sapiens
Source: Harmonizome dataset GeneRIF Biological Term Annotations
Set type: biological term
Association: gene-biological term associations from literature-supported statements describing functions of genes
Measurement: association by literature curation
synaptotagmin VII. This gene is a member of the synaptotagmin gene family and encodes a protein similar to other family members that mediate calcium-dependent regulation of membrane trafficking in synaptic transmission. A similar protein in rodents mediates hormone secretion and lysosome exocytosis. In humans, expression of this gene has been associated with prostate cancer. Alternatively spliced transcript variants encoding multiple isoforms have been observed for this gene. [provided by RefSeq, Oct 2011] (NCBI Entrez Gene Database, 9066)

Genes (2):
SYT1, SYT7
